Organism: Rattus norvegicus
Source: Gene Ontology annotations
Aspect: biological process
Evidence codes: IBA biological aspect of ancestor; IEA electronic annotation; IMP mutant phenotype; ISO sequence orthology; ISS sequence or structural similarity

Genes annotated directly (17):
- Ccdc186 (coiled-coil domain containing 186): acts upstream of or within, ISO
- Cga (glycoprotein hormones, alpha polypeptide): involved in, ISO
- Cltrn (collectrin, amino acid transport regulator): acts upstream of positive effect, ISO
- Cpe (carboxypeptidase E): involved in, IMP PMID:12829804
- Fshb (follicle stimulating hormone subunit beta): involved in, IEA; ISO
- Fshr (follicle stimulating hormone receptor): involved in, IEA; ISO
- Prkaca (protein kinase cAMP-activated catalytic subunit alpha): involved in, ISO
- Ptprn (protein tyrosine phosphatase, receptor type, N): involved in, ISS; IBA; ISO
- Ptprn2 (protein tyrosine phosphatase, receptor type N2): involved in, ISS; IBA; ISO
- Rab11b (RAB11B, member RAS oncogene family): involved in, ISS; ISO
- Rab11fip2 (RAB11 family interacting protein 2): involved in, IEA; ISO
- Rab11fip5 (RAB11 family interacting protein 5): involved in, ISO
- Raf1 (Raf-1 proto-oncogene, serine/threonine kinase): acts upstream of or within, ISO
- Rbm4 (RNA binding motif protein 4): acts upstream of or within, ISO
- Selenot (selenoprotein T): acts upstream of or within, ISO | involved in, ISS
- Syt13 (synaptotagmin 13): involved in, IMP PMID:22939844
- Syt4 (synaptotagmin 4): involved in, IMP PMID:22939844

GO term: insulin secretion involved in cellular response to glucose stimulus
The regulated release of proinsulin from secretory granules (B granules) in the B cells of the pancreas; accompanied by cleavage of proinsulin to form mature insulin, in response to a glucose stimulus.
Identifier: GO:0035773
Synonyms: insulin secretion involved in cellular response to glucose
Parent terms: is a insulin secretion; is a establishment of localization in cell; part of cellular response to glucose stimulus
